GO term: leucine zipper domain binding
Species: Bos taurus
Database: Gene Ontology annotations
Description: Binding to a leucine zipper domain, a protein secondary structure exhibiting a periodic repetition of leucine residues at every seventh position over a distance covering eight helical turns.
Identifier: GO:0043522
Synonyms: leucine zipper binding
Parent terms: is a LRR domain binding
Aspect: molecular function
Evidence codes: IEA electronic annotation

Genes annotated directly: enables, IEA (4):
- NRL (neural retina leucine zipper)
- ATF2 (activating transcription factor 2)
- JDP2 (Jun dimerization protein 2)
- AATF (apoptosis antagonizing transcription factor)
